MYCN (MYCN proto-oncogene, bHLH transcription factor) (part 1 of 4)
Homo sapiens, TFLink, small- and large-scale evidence

Targets (16064):
A1BG A2M A2ML1 A3GALT2 A4GALT AAAS AACS AADAC AADAT AAGAB AAK1 AAMDC AAMP AANAT AAR2 AARD AARS1 AARS2 AARSD1 AASDH AASDHPPT AASS AATF ABAT ABCA1
ABCA10 ABCA12 ABCA13 ABCA2 ABCA3 ABCA4 ABCA5 ABCA6 ABCA7 ABCA8 ABCA9 ABCB1 ABCB10 ABCB4 ABCB5 ABCB6 ABCB7 ABCB8 ABCB9 ABCC1 ABCC10 ABCC12 ABCC3 ABCC4 ABCC5
ABCC6 ABCC8 ABCC9 ABCD1 ABCD2 ABCD3 ABCD4 ABCE1 ABCF1 ABCF2 ABCF3 ABCG1 ABCG2 ABCG4 ABCG8 ABHD1 ABHD10 ABHD11 ABHD12 ABHD12B ABHD13 ABHD14A ABHD14A-ACY1 ABHD14B ABHD15
ABHD16A ABHD17A ABHD17B ABHD17C ABHD18 ABHD2 ABHD3 ABHD4 ABHD5 ABHD6 ABHD8 ABI1 ABI2 ABI3 ABI3BP ABITRAM ABL1 ABL2 ABLIM1 ABLIM2 ABLIM3 ABR ABRA ABRACL ABRAXAS1
ABRAXAS2 ABT1 ABTB1 ABTB2 ABTB3 ACAA1 ACAA2 ACACA ACACB ACAD10 ACAD11 ACAD8 ACAD9 ACADL ACADM ACADS ACADSB ACADVL ACAN ACAP1 ACAP2 ACAP3 ACAT1 ACAT2 ACBD3
ACBD4 ACBD5 ACBD6 ACBD7 ACCS ACCSL ACD ACE ACER2 ACER3 ACHE ACIN1 ACKR1 ACKR2 ACKR3 ACKR5 ACLY ACO1 ACO2 ACOT11 ACOT12 ACOT13 ACOT2 ACOT4 ACOT7
ACOT8 ACOT9 ACOX1 ACOX2 ACOX3 ACOXL ACP1 ACP2 ACP3 ACP5 ACP6 ACR ACRBP ACSBG1 ACSBG2 ACSF2 ACSF3 ACSL1 ACSL3 ACSL4 ACSL6 ACSM5 ACSS2 ACSS3 ACTA1
ACTA2 ACTB ACTC1 ACTG1 ACTG2 ACTL6A ACTL6B ACTL7A ACTL8 ACTL9 ACTMAP ACTN1 ACTN2 ACTN3 ACTN4 ACTR10 ACTR1A ACTR1B ACTR2 ACTR3 ACTR3B ACTR3C ACTR5 ACTR6 ACTR8
ACTRT2 ACVR1 ACVR1B ACVR1C ACVR2A ACVR2B ACVRL1 ACY1 ACY3 ACYP1 ACYP2 ADA ADA2 ADAD1 ADAM10 ADAM11 ADAM12 ADAM15 ADAM17 ADAM18 ADAM19 ADAM2 ADAM22 ADAM23 ADAM29
ADAM30 ADAM32 ADAM8 ADAM9 ADAMTS1 ADAMTS10 ADAMTS12 ADAMTS13 ADAMTS14 ADAMTS15 ADAMTS16 ADAMTS17 ADAMTS18 ADAMTS19 ADAMTS2 ADAMTS20 ADAMTS3 ADAMTS4 ADAMTS5 ADAMTS6 ADAMTS7 ADAMTS9 ADAMTSL1 ADAMTSL2 ADAMTSL3
ADAMTSL4 ADAMTSL5 ADAP1 ADAP2 ADAR ADARB1 ADARB2 ADAT1 ADAT2 ADAT3 ADCK1 ADCK2 ADCK5 ADCY1 ADCY10 ADCY2 ADCY3 ADCY4 ADCY5 ADCY6 ADCY7 ADCY9 ADCYAP1 ADCYAP1R1 ADD1
ADD2 ADD3 ADGB ADGRA2 ADGRA3 ADGRB1 ADGRB2 ADGRB3 ADGRD1 ADGRD2 ADGRE3 ADGRE5 ADGRF2P ADGRF3 ADGRG1 ADGRG3 ADGRG4 ADGRG6 ADGRL1 ADGRL2 ADGRL3 ADGRL4 ADGRV1 ADH4 ADH5
ADHFE1 ADI1 ADIG ADIPOQ ADIPOR1 ADIPOR2 ADIRF ADISSP ADK ADM ADNP ADNP2 ADO ADORA1 ADORA2A ADORA2B ADORA3 ADPGK ADPRH ADPRHL1 ADPRM ADPRS ADRA1A ADRA1B ADRA1D
ADRA2A ADRA2B ADRA2C ADRB1 ADRM1 ADSL ADSS1 ADSS2 ADTRP AEBP1 AEBP2 AEN AFAP1 AFAP1L1 AFAP1L2 AFDN AFF1 AFF2 AFF3 AFF4 AFG1L AFG2A AFG2B AFG3L2 AFMID
AFP AFTPH AGA AGAP1 AGAP2 AGAP3 AGAP5 AGAP6 AGBL2 AGBL3 AGBL4 AGBL5 AGER AGFG1 AGFG2 AGGF1 AGK AGL AGMAT AGMO AGO1 AGO2 AGO3 AGO4 AGPAT1
AGPAT2 AGPAT3 AGPAT4 AGPAT5 AGPS AGRN AGT AGTPBP1 AGTR1 AGTRAP AGXT AHCTF1 AHCY AHCYL1 AHCYL2 AHDC1 AHI1 AHNAK AHNAK2 AHR AHRR AHSA1 AHSA2P AHSG AIDA
AIF1L AIFM1 AIFM2 AIFM3 AIG1 AIM2 AIMP1 AIMP2 AIP AIPL1 AIRIM AJAP1 AJM1 AJUBA AK1 AK2 AK3 AK4 AK5 AK6 AK7 AK8 AK9 AKAIN1 AKAP1
AKAP10 AKAP11 AKAP12 AKAP13 AKAP14 AKAP17A AKAP19 AKAP3 AKAP4 AKAP5 AKAP6 AKAP7 AKAP8 AKAP8L AKAP9 AKIP1 AKIRIN1 AKIRIN2 AKNA AKNAD1 AKR1A1 AKR1B1 AKR1B15 AKR1C3 AKR1D1
AKR1E2 AKR7A2 AKT1 AKT1S1 AKT2 AKT3 AKTIP ALAD ALAS1 ALCAM ALDH16A1 ALDH18A1 ALDH1A1 ALDH1A2 ALDH1A3 ALDH1B1 ALDH1L1 ALDH1L2 ALDH2 ALDH3A1 ALDH3A2 ALDH3B1 ALDH3B2 ALDH4A1 ALDH5A1
ALDH6A1 ALDH7A1 ALDH8A1 ALDH9A1 ALDOA ALDOC ALG1 ALG10 ALG10B ALG11 ALG12 ALG13 ALG14 ALG1L2 ALG2 ALG3 ALG5 ALG6 ALG8 ALG9 ALK ALKAL1 ALKAL2 ALKBH1 ALKBH2
ALKBH3 ALKBH4 ALKBH5 ALKBH6 ALKBH7 ALKBH8 ALLC ALMS1 ALOX12B ALOX15 ALOX15B ALOX5 ALOX5AP ALOXE3 ALPK1 ALPK2 ALPK3 ALPL ALPP ALS2 ALS2CL ALX1 ALX3 ALX4 ALYREF
AMACR AMBP AMBRA1 AMD1 AMDHD1 AMDHD2 AMER1 AMER3 AMFR AMH AMHR2 AMIGO1 AMIGO2 AMIGO3 AMMECR1 AMMECR1L AMN AMN1 AMOT AMOTL1 AMOTL2 AMPD1 AMPD2 AMPD3 AMPH
AMT AMY2B AMZ1 AMZ2 ANAPC1 ANAPC10 ANAPC11 ANAPC13 ANAPC15 ANAPC16 ANAPC2 ANAPC4 ANAPC5 ANAPC7 ANG ANGEL1 ANGEL2 ANGPT1 ANGPT2 ANGPTL1 ANGPTL2 ANGPTL4 ANGPTL5 ANGPTL6 ANGPTL8
ANK1 ANK2 ANK3 ANKAR ANKDD1A ANKDD1B ANKEF1 ANKFN1 ANKFY1 ANKH ANKHD1 ANKHD1-EIF4EBP3 ANKIB1 ANKK1 ANKLE1 ANKLE2 ANKMY1 ANKMY2 ANKRA2 ANKRD1 ANKRD10 ANKRD11 ANKRD12 ANKRD13A ANKRD13B
ANKRD13C ANKRD13C-DT ANKRD13D ANKRD16 ANKRD17 ANKRD18A ANKRD18B ANKRD2 ANKRD20A2P ANKRD20A3P ANKRD20A4P ANKRD23 ANKRD24 ANKRD26 ANKRD27 ANKRD28 ANKRD29 ANKRD30A ANKRD31 ANKRD33 ANKRD33B ANKRD34A ANKRD35 ANKRD36 ANKRD36B
ANKRD36C ANKRD37 ANKRD39 ANKRD40 ANKRD40CL ANKRD42 ANKRD44 ANKRD45 ANKRD46 ANKRD49 ANKRD50 ANKRD52 ANKRD53 ANKRD54 ANKRD55 ANKRD6 ANKRD60 ANKRD63 ANKRD65 ANKRD7 ANKRD9 ANKS1A ANKS1B ANKS3 ANKS6
ANKUB1 ANKZF1 ANLN ANO1 ANO10 ANO2 ANO3 ANO4 ANO5 ANO6 ANO7 ANO8 ANP32A ANP32B ANP32E ANPEP ANTKMT ANTXR1 ANTXR2 ANTXRL ANXA11 ANXA2 ANXA2R ANXA3 ANXA4
ANXA5 ANXA6 ANXA7 ANXA8 ANXA8L1 ANXA9 AOAH AOC1 AOC3 AOPEP AOX1 AP1AR AP1B1 AP1G1 AP1G2 AP1M1 AP1M2 AP1S1 AP1S2 AP1S3 AP2A1 AP2A2 AP2B1 AP2M1 AP2S1
AP3B1 AP3B2 AP3D1 AP3M1 AP3M2 AP3S1 AP3S2 AP4B1 AP4E1 AP4M1 AP4S1 AP5B1 AP5M1 AP5S1 AP5Z1 APAF1 APBA1 APBA2 APBA3 APBB1 APBB1IP APBB2 APBB3 APC APC2
APCDD1 APCDD1L APEH APEX1 APEX2 APH1A APH1B API5 APIP APLF APLN APLP1 APLP2 APMAP APOA4 APOBEC2 APOBEC3B APOBEC3C APOBEC3D APOBEC3F APOBEC3G APOBR APOE APOL2 APOL3
APOL4 APOL6 APOLD1 APOM APOO APOOL APP APPBP2 APPL1 APPL2 APRT APTX AQP1 AQP10 AQP11 AQP12A AQP12B AQP2 AQP3 AQP4 AQP5 AQP6 AQP7 AQR ARAF
ARAP1 ARAP2 ARAP3 ARB2A ARC ARCN1 AREG AREL1 ARF1 ARF3 ARF4 ARF5 ARF6 ARFGAP1 ARFGAP2 ARFGAP3 ARFGEF1 ARFGEF2 ARFGEF3 ARFIP1 ARFIP2 ARFRP1 ARG2 ARGLU1 ARHGAP1
ARHGAP10 ARHGAP11A ARHGAP11B ARHGAP12 ARHGAP17 ARHGAP18 ARHGAP19 ARHGAP20 ARHGAP21 ARHGAP22 ARHGAP23 ARHGAP24 ARHGAP25 ARHGAP26 ARHGAP27 ARHGAP28 ARHGAP29 ARHGAP31 ARHGAP32 ARHGAP33 ARHGAP35 ARHGAP36 ARHGAP4 ARHGAP40 ARHGAP42
ARHGAP44 ARHGAP45 ARHGAP5 ARHGAP6 ARHGAP8 ARHGAP9 ARHGDIA ARHGDIB ARHGDIG ARHGEF1 ARHGEF10 ARHGEF10L ARHGEF11 ARHGEF12 ARHGEF15 ARHGEF16 ARHGEF17 ARHGEF18 ARHGEF19 ARHGEF2 ARHGEF25 ARHGEF28 ARHGEF3 ARHGEF33 ARHGEF37
ARHGEF38 ARHGEF39 ARHGEF4 ARHGEF40 ARHGEF6 ARHGEF7 ARHGEF9 ARID1A ARID1B ARID2 ARID3A ARID3B ARID3C ARID4A ARID4B ARID5A ARID5B ARIH1 ARIH2 ARIH2OS ARK2C ARK2N ARL1 ARL10 ARL11
ARL13A ARL13B ARL14EP ARL14EPL ARL15 ARL16 ARL17A ARL2 ARL2-SNX15 ARL2BP ARL3 ARL4A ARL4C ARL4D ARL5A ARL5B ARL6 ARL6IP1 ARL6IP4 ARL6IP5 ARL6IP6 ARL8A ARL8B ARLN ARMC1
ARMC10 ARMC12 ARMC2 ARMC3 ARMC5 ARMC6 ARMC7 ARMC8 ARMC9 ARMCX1 ARMCX2 ARMCX3 ARMCX4 ARMCX5 ARMCX6 ARMH1 ARMH3 ARMH4 ARNT ARNT2 ARPC1A ARPC1B ARPC2 ARPC3 ARPC4
ARPC4-TTLL3 ARPC5 ARPC5L ARPIN ARPIN-AP3S2 ARPP19 ARPP21 ARRB1 ARRB2 ARRDC1 ARRDC2 ARRDC3 ARRDC4 ARRDC5 ARSA ARSB ARSD ARSF ARSG ARSJ ARSK ART3 ART4 ART5 ARTN
ARV1 ARVCF ARX AS3MT ASAH1 ASAH2B ASAP1 ASAP2 ASAP3 ASB1 ASB13 ASB18 ASB2 ASB3 ASB5 ASB6 ASB7 ASB8 ASB9 ASCC1 ASCC2 ASCC3 ASCL1 ASCL5 ASDURF
ASF1A ASF1B ASGR1 ASGR2 ASH1L ASH2L ASIC1 ASIC2 ASIC3 ASIC4 ASIP ASL ASMTL ASNS ASNSD1 ASPA ASPDH ASPH ASPHD1 ASPHD2 ASPM ASPNAT ASPSCR1 ASRGL1 ASS1
ASTE1 ASTL ASTN1 ASTN2 ASXL1 ASXL2 ASXL3 ASZ1 ATAD1 ATAD2 ATAD2B ATAD3A ATAD3B ATAD3C ATAD5 ATAT1 ATCAY ATE1 ATF1 ATF2 ATF3 ATF4 ATF5 ATF6 ATF6B
ATF7 ATF7-NPFF ATF7IP ATF7IP2 ATG10 ATG101 ATG12 ATG13 ATG14 ATG16L1 ATG16L2 ATG2A ATG2B ATG3 ATG4A ATG4B ATG4C ATG4D ATG5 ATG7 ATG9A ATG9B ATIC ATL1 ATL2
ATL3 ATM ATMIN ATN1 ATOH1 ATOH8 ATOSA ATOSB ATOX1 ATP10A ATP10B ATP10D ATP11A ATP11B ATP11C ATP13A1 ATP13A2 ATP13A3 ATP13A4 ATP13A5 ATP1A1 ATP1A2 ATP1A3 ATP1A4 ATP1B1
ATP1B2 ATP1B3 ATP23 ATP2A1 ATP2A2 ATP2A3 ATP2B1 ATP2B2 ATP2B3 ATP2B4 ATP2C1 ATP2C2 ATP4A ATP4B ATP5F1A ATP5F1B ATP5F1C ATP5F1D ATP5F1E ATP5IF1 ATP5MC1 ATP5MC2 ATP5MC3 ATP5ME ATP5MF
ATP5MF-PTCD1 ATP5MG ATP5MJ ATP5MK ATP5PB ATP5PD ATP5PF ATP5PO ATP6AP1 ATP6AP1L ATP6AP2 ATP6V0A1 ATP6V0A2 ATP6V0A4 ATP6V0B ATP6V0C ATP6V0D1 ATP6V0E1 ATP6V0E2 ATP6V1A ATP6V1B1 ATP6V1B2 ATP6V1C1 ATP6V1C2 ATP6V1D
ATP6V1E1 ATP6V1E2 ATP6V1F ATP6V1G1 ATP6V1G2 ATP6V1G2-DDX39B ATP6V1H ATP7A ATP7B ATP8A1 ATP8A2 ATP8B1 ATP8B2 ATP8B3 ATP8B4 ATP9A ATP9B ATPAF1 ATPAF2 ATPSCKMT ATR ATRAID ATRIP ATRN ATRNL1
ATRX ATXN1 ATXN10 ATXN1L ATXN2 ATXN2L ATXN3 ATXN7 ATXN7L1 ATXN7L2 ATXN7L3 ATXN7L3B AUH AUNIP AUP1 AURKA AURKAIP1 AURKB AUTS2 AVEN AVIL AVL9 AVP AVPI1 AVPR1B
AVPR2 AWAT1 AXDND1 AXIN1 AXIN2 AXL AZGP1 AZI2 AZIN1 AZIN2 B2M B3GALNT1 B3GALNT2 B3GALT2 B3GALT4 B3GALT5 B3GALT6 B3GAT1 B3GAT2 B3GAT3 B3GLCT B3GNT2 B3GNT3 B3GNT4 B3GNT5
B3GNT7 B3GNT8 B3GNT9 B4GALNT1 B4GALNT2 B4GALNT3 B4GALNT4 B4GALT1 B4GALT2 B4GALT3 B4GALT4 B4GALT5 B4GALT6 B4GALT7 B4GAT1 B9D1 B9D2 BAALC BABAM1 BABAM2 BACE1 BACE2 BACH1 BACH2 BAD
BAG1 BAG2 BAG3 BAG4 BAG5 BAG6 BAHCC1 BAHD1 BAIAP2 BAIAP2L1 BAIAP2L2 BAIAP3 BAK1 BAMBI BANF1 BANK1 BANP BAP1 BAP18 BARD1 BARHL1 BARHL2 BARX1 BASP1 BATF
BATF2 BATF3 BAX BAZ1A BAZ1B BAZ2A BAZ2B BBC3 BBIP1 BBLN BBOF1 BBS1 BBS10 BBS12 BBS2 BBS4 BBS5 BBS7 BBS9 BBX BCAM BCAN BCAP29 BCAP31 BCAR1
BCAR3 BCAS1 BCAS2 BCAS3 BCAS4 BCAT1 BCAT2 BCCIP BCDIN3D BCHE BCKDHA BCKDHB BCKDK BCL10 BCL11A BCL11B BCL2 BCL2L1 BCL2L10 BCL2L11 BCL2L12 BCL2L13 BCL2L14 BCL2L2 BCL3
BCL6 BCL6B BCL7A BCL7B BCL7C BCL9 BCL9L BCLAF1 BCO1 BCOR BCORL1 BCR BCS1L BDH1 BDH2 BDKRB1 BDKRB2 BDNF BDP1 BEAN1 BECN1 BEGAIN BEND3 BEND4 BEND5
BEND6 BEND7 BEST1 BEST3 BET1 BET1L BEX1 BEX2 BEX3 BEX4 BEX5 BFAR BFSP1 BFSP2 BGLAP BHLHA15 BHLHA9 BHLHE40 BHLHE41 BHMT2 BICC1 BICD1 BICD2 BICDL1 BICRA
BICRAL BID BIK BIN1 BIN2 BIN3 BIRC2 BIRC3 BIRC5 BIRC6 BIRC7 BIVM BIVM-ERCC5 BKGD BLACE BLCAP BLM BLMH BLNK BLOC1S1 BLOC1S2 BLOC1S3 BLOC1S4 BLOC1S5 BLOC1S5-TXNDC5
BLOC1S6 BLTP1 BLTP2 BLTP3A BLTP3B BLVRA BLVRB BLZF1 BMAL1 BMAL2 BMERB1 BMF BMI1 BMP1 BMP2 BMP2K BMP4 BMP6 BMP7 BMP8A BMP8B BMPER BMPR1A BMPR1B BMPR2
BMS1 BNC1 BNC2 BNIP1 BNIP2 BNIP3 BNIP3L BNIP5 BNIPL BOC BOD1 BOD1L1 BOK BOLA1 BOLA3 BOLL BOP1 BORA BORCS5 BORCS7 BORCS7-ASMT BORCS8 BPGM BPHL BPI
BPIFA1 BPIFA2 BPIFA3 BPIFB1 BPIFB4 BPIFB6 BPNT1 BPNT2 BPTF BRAF BRAP BRAT1 BRCA1 BRCA2 BRCC3 BRD1 BRD10 BRD2 BRD3 BRD3OS BRD4 BRD7 BRD8 BRD9 BRF1
BRF2 BRI3 BRI3BP BRICD5 BRINP1 BRINP2 BRINP3 BRIP1 BRIX1 BRK1 BRME1 BRMS1 BRMS1L BROX BRPF1 BRPF3 BRSK1 BRSK2 BRWD1 BRWD3 BSCL2 BSDC1 BSG BSN BSND
BST1 BST2 BSX BTAF1 BTBD1 BTBD10 BTBD16 BTBD17 BTBD19 BTBD2 BTBD3 BTBD6 BTBD7 BTBD8 BTBD9 BTC BTD BTF3 BTF3L4 BTG1 BTG2 BTG3 BTG4 BTK BTLA
BTN1A1 BTN2A1 BTN2A2 BTN3A2 BTNL8 BTNL9 BTRC BUB1 BUB1B BUB3 BUD13 BUD23 BUD31 BYSL BZW1 BZW2 C10orf105 C10orf143 C10orf53 C10orf55 C10orf67 C10orf90 C11orf16 C11orf21 C11orf24
C11orf65 C11orf68 C11orf71 C11orf87 C11orf91 C11orf96 C11orf97 C11orf98 C12orf42 C12orf43 C12orf56 C12orf57 C12orf60 C12orf76 C13orf42 C13orf46 C14orf119 C14orf132 C14orf180 C14orf39 C14orf93 C15orf40 C15orf61 C15orf62 C16orf46
C16orf86 C16orf89 C16orf90 C16orf95 C16orf96 C17orf100 C17orf113 C17orf58 C17orf67 C17orf75 C18orf21 C18orf32 C18orf54 C19orf12 C19orf25 C19orf38 C19orf44 C19orf47 C19orf48P C19orf53 C19orf67 C19orf73 C19orf81 C1D C1GALT1
C1GALT1C1 C1GALT1C1L C1orf105 C1orf122 C1orf141 C1orf159 C1orf167 C1orf174 C1orf185 C1orf198 C1orf21 C1orf216 C1orf232 C1orf35 C1orf50 C1orf52 C1orf53 C1orf54 C1orf56 C1orf74 C1orf87 C1orf94 C1QB C1QBP C1QC
C1QL1 C1QL2 C1QL3 C1QL4 C1QTNF1 C1QTNF2 C1QTNF3 C1QTNF6 C1QTNF8 C1QTNF9 C1QTNF9B C1RL C1S C2 C20orf141 C20orf204 C20orf96 C21orf58 C21orf91 C22orf23 C22orf39 C22orf46P C2CD2 C2CD2L C2CD3
C2CD4A C2CD4B C2CD4C C2CD4D C2CD5 C2orf15 C2orf42 C2orf68 C2orf69 C2orf72 C2orf76 C2orf78 C2orf81 C2orf92 C3 C3AR1 C3orf18 C3orf36 C3orf38 C3orf49 C3orf52 C3orf62 C3orf70 C3orf80 C3orf85
C3orf86P C4A C4orf33 C4orf36 C4orf46 C4orf50 C5 C5AR1 C5AR2 C5orf15 C5orf22 C5orf24 C5orf34 C5orf46 C5orf47 C5orf52 C5orf58 C5orf63 C5orf67 C6orf118 C6orf120 C6orf136 C6orf141 C6orf163 C6orf47
C6orf52 C6orf58 C6orf62 C6orf89 C7 C7orf25 C7orf57 C8G C8orf33 C8orf34 C8orf44 C8orf48 C8orf58 C8orf76 C8orf82 C8orf88 C9 C9orf40 C9orf43 C9orf72 C9orf78 C9orf85 CA10 CA11 CA12
CA13 CA14 CA2 CA3 CA4 CA5A CA5B CA6 CA7 CA8 CA9 CAAP1 CAB39 CAB39L CABCOCO1 CABIN1 CABLES1 CABLES2 CABP1 CABP2 CABP5 CABP7 CABYR CACFD1 CACHD1
CACNA1A CACNA1B CACNA1C CACNA1D CACNA1E CACNA1F CACNA1G CACNA1H CACNA1S CACNA2D1 CACNA2D2 CACNA2D3 CACNA2D4 CACNB1 CACNB2 CACNB3 CACNB4 CACNG1 CACNG2 CACNG4 CACNG5 CACNG6 CACNG7 CACNG8 CACTIN
CACUL1 CACYBP CAD CADM1 CADM2 CADM3 CADM4 CADPS CADPS2 CAGE1 CALB1 CALB2 CALCA CALCB CALCOCO1 CALCOCO2 CALCR CALCRL CALD1 CALHM2 CALHM6 CALM1 CALM2 CALM3 CALML3
CALML4 CALN1 CALR CALR3 CALU CAMK1 CAMK1D CAMK1G CAMK2A CAMK2B CAMK2D CAMK2G CAMK2N1 CAMK2N2 CAMK4 CAMKK1 CAMKK2 CAMKMT CAMKV CAMLG CAMSAP1 CAMSAP2 CAMSAP3 CAMTA1 CAMTA2
CAND1 CAND2 CANT1 CANX CAP1 CAP2 CAPG CAPN1 CAPN10 CAPN11 CAPN12 CAPN13 CAPN14 CAPN15 CAPN2 CAPN3 CAPN5 CAPN7 CAPN8 CAPN9 CAPNS1 CAPRIN1 CAPRIN2 CAPS2 CAPZA1
CAPZA2 CAPZB CARD10 CARD14 CARD19 CARD8 CARD9 CARF CARHSP1 CARINH CARM1 CARMIL1 CARMIL2 CARMIL3 CARNMT1 CARS1 CARS2 CARTPT CASC3 CASD1 CASK CASKIN1 CASKIN2 CASP2 CASP3
CASP4 CASP6 CASP7 CASP8 CASP9 CASQ1 CASQ2 CASR CAST CASTOR1 CASTOR2 CASTOR3P CASZ1 CAT CATIP CATSPER1 CATSPER2 CATSPER4 CATSPERB CATSPERD CATSPERE CATSPERG CATSPERT CATSPERZ CAV1
CAV2 CAV3 CAVIN1 CAVIN2 CBARP CBFA2T2 CBFA2T3 CBFB CBL CBLB CBLL1 CBLN1 CBLN2 CBLN3 CBR1 CBR3 CBR4 CBS CBX1 CBX2 CBX3 CBX4 CBX5 CBX6 CBX7
CBX8 CBY1 CC2D1A CC2D1B CC2D2A CC2D2B CCAR1 CCAR2 CCBE1 CCDC102A CCDC102B CCDC106 CCDC107 CCDC110 CCDC112 CCDC116 CCDC117 CCDC12 CCDC120 CCDC121 CCDC122 CCDC124 CCDC125 CCDC126 CCDC127
CCDC13 CCDC134 CCDC136 CCDC137 CCDC138 CCDC14 CCDC141 CCDC142 CCDC144A CCDC144NL CCDC146 CCDC148 CCDC149 CCDC15 CCDC150 CCDC152 CCDC154 CCDC157 CCDC158 CCDC159 CCDC160 CCDC163 CCDC167 CCDC169 CCDC17
CCDC170 CCDC171 CCDC172 CCDC174 CCDC175 CCDC177 CCDC178 CCDC179 CCDC18 CCDC180 CCDC181 CCDC182 CCDC183 CCDC184 CCDC186 CCDC187 CCDC188 CCDC190 CCDC191 CCDC194 CCDC196 CCDC200 CCDC22 CCDC24 CCDC25
CCDC28A CCDC28A-AS1 CCDC28B CCDC3 CCDC30 CCDC32 CCDC33 CCDC34 CCDC38 CCDC39 CCDC40 CCDC42 CCDC43 CCDC47 CCDC51 CCDC57 CCDC59 CCDC6 CCDC60 CCDC61 CCDC62 CCDC63 CCDC66 CCDC68 CCDC69
CCDC7 CCDC71 CCDC71L CCDC73 CCDC74A CCDC77 CCDC78 CCDC80 CCDC81 CCDC82 CCDC83 CCDC85A CCDC85B CCDC85C CCDC86 CCDC87 CCDC88A CCDC88B CCDC88C CCDC9 CCDC90B CCDC91 CCDC92 CCDC93 CCDC97
CCDC9B CCER1 CCER2 CCHCR1 CCK CCKBR CCL15-CCL14 CCL16 CCL17 CCL18 CCL19 CCL2 CCL20 CCL22 CCL24 CCL25 CCL26 CCL27 CCL28 CCL5 CCM2 CCM2L CCN1 CCN2 CCN3
CCN5 CCN6 CCNA1 CCNA2 CCNB1 CCNB1IP1 CCNB2 CCNB3 CCNC CCND1 CCND2 CCND3 CCNDBP1 CCNE1 CCNE2 CCNF CCNG1 CCNG2 CCNH CCNI CCNI2 CCNJ CCNJL CCNK CCNL1
CCNL2 CCNO CCNP CCNQ CCNT1 CCNT2 CCNY CCNYL1 CCP110 CCPG1 CCR1 CCR10 CCR6 CCR7 CCRL2 CCS CCSAP CCSER1 CCSER2 CCT2 CCT3 CCT4 CCT5 CCT6A CCT6B
CCT7 CCT8 CCZ1 CCZ1B CD101 CD109 CD151 CD163 CD163L1 CD164 CD164L2 CD177 CD180 CD19 CD1E CD200 CD22 CD226 CD24 CD244 CD247 CD248 CD27 CD274 CD276
CD2AP CD2BP2 CD300A CD300H CD300LB CD300LD CD300LG CD302 CD320 CD33 CD37 CD3E CD3G CD4 CD40 CD44 CD46 CD47 CD53 CD55 CD58 CD59 CD6 CD63 CD68
CD7 CD70 CD72 CD74 CD79A CD79B CD81 CD82 CD83 CD8A CD9 CD99 CD99L2 CDADC1 CDAN1 CDC123 CDC14A CDC14B CDC16 CDC20 CDC20B CDC23 CDC25A CDC25B CDC25C
CDC26 CDC27 CDC34 CDC37 CDC37L1 CDC40 CDC42 CDC42BPA CDC42BPB CDC42BPG CDC42EP1 CDC42EP2 CDC42EP3 CDC42EP4 CDC42SE1 CDC42SE2 CDC45 CDC50A CDC5L CDC6 CDC7 CDC73 CDCA2 CDCA3 CDCA4
CDCA5 CDCA7 CDCA7L CDCA8 CDCP2 CDH1 CDH10 CDH11 CDH12 CDH13 CDH15 CDH16 CDH17 CDH18 CDH2 CDH20 CDH22 CDH23 CDH24 CDH26 CDH3 CDH4 CDH5 CDH6 CDH7
CDH8 CDHR1 CDHR2 CDHR3 CDHR4 CDIN1 CDIP1 CDIPT CDK1 CDK10 CDK11A CDK11B CDK12 CDK13 CDK14 CDK15 CDK16 CDK17 CDK18 CDK19 CDK2 CDK20 CDK2AP1 CDK2AP2 CDK3
CDK4 CDK5 CDK5R1 CDK5R2 CDK5RAP1 CDK5RAP2 CDK5RAP3 CDK6 CDK7 CDK8 CDK9 CDKAL1 CDKL1 CDKL2 CDKL3 CDKL4 CDKL5 CDKN1A CDKN1B CDKN1C CDKN2A CDKN2AIP CDKN2B CDKN2C CDKN2D
CDKN3 CDNF CDO1 CDON CDPF1 CDR2 CDR2L CDS1 CDS2 CDT1 CDV3 CDX1 CDX2 CDYL CDYL2 CEACAM1 CEACAM19 CEACAM20 CEACAM21 CEACAM4 CEACAM7 CEACAM8 CEBPA CEBPB CEBPD
CEBPE CEBPG CEBPZ CEBPZOS CECR2 CEL CELA2B CELA3B CELF1 CELF2 CELF3 CELF4 CELF5 CELF6 CELSR1 CELSR2 CELSR3 CEMIP CEMIP2 CEMP1 CENATAC CEND1 CENPA CENPB CENPBD1P
CENPC CENPE CENPF CENPH CENPI CENPK CENPL CENPM CENPN CENPO CENPP CENPQ CENPS CENPS-CORT CENPT CENPU CENPV CENPW CENPX CEP104 CEP112 CEP120 CEP126 CEP128 CEP131
CEP135 CEP15 CEP152 CEP162 CEP164 CEP170 CEP170B CEP19 CEP192 CEP20 CEP250 CEP290 CEP295 CEP295NL CEP350 CEP41 CEP43 CEP44 CEP55 CEP57 CEP57L1 CEP63 CEP68 CEP70 CEP72
CEP76 CEP78 CEP83 CEP85 CEP85L CEP89 CEP95 CEP97 CEPT1 CERCAM CERK CERKL CERS1 CERS2 CERS3 CERS4 CERS5 CERS6 CERT1 CES1 CES2 CES3 CES4A CETN1 CETN2
CETN3 CETP CFAP100 CFAP107 CFAP119 CFAP144 CFAP157 CFAP161 CFAP184 CFAP20 CFAP206 CFAP20DC CFAP210 CFAP221 CFAP251 CFAP263 CFAP276 CFAP298 CFAP298-TCP10L CFAP299 CFAP300 CFAP36 CFAP410 CFAP418 CFAP43
CFAP44 CFAP45 CFAP46 CFAP47 CFAP52 CFAP53 CFAP54 CFAP57 CFAP58 CFAP61 CFAP65 CFAP68 CFAP69 CFAP70 CFAP73 CFAP74 CFAP90 CFAP91 CFAP92 CFAP95 CFAP96 CFAP97 CFAP97D1 CFAP97D2 CFAP99
CFB CFDP1 CFL1 CFL2 CFLAR CFTR CGA CGAS CGB1 CGB2 CGB3 CGB7 CGGBP1 CGN CGNL1 CGREF1 CGRRF1 CH25H CHAC1 CHAC2 CHAD CHADL CHAF1A CHAF1B CHAMP1
CHAT CHCHD1 CHCHD10 CHCHD2 CHCHD3 CHCHD4 CHCHD5 CHCHD6 CHCHD7 CHCT1 CHD1 CHD1L CHD2 CHD3 CHD4 CHD5 CHD6 CHD7 CHD8 CHD9 CHDH CHEK1 CHEK2 CHERP CHFR
CHGA CHGB CHI3L1 CHIA CHIC1 CHIC2 CHID1 CHIT1 CHKA CHKB CHKB-CPT1B CHL1 CHLSN CHM CHML CHMP1A CHMP1B CHMP2A CHMP2B CHMP3 CHMP4A CHMP4B CHMP4C CHMP5 CHMP6
CHMP7 CHN1 CHN2 CHODL CHORDC1 CHP1 CHPF CHPF2 CHPT1 CHRAC1 CHRD CHRDL1 CHRDL2 CHRM1 CHRM2 CHRM3 CHRM4 CHRNA1 CHRNA10 CHRNA2 CHRNA3 CHRNA4 CHRNA5 CHRNA6 CHRNA7
CHRNA9 CHRNB1 CHRNB2 CHRNB4 CHRND CHRNE CHST1 CHST10 CHST11 CHST12 CHST13 CHST14 CHST15 CHST2 CHST3 CHST6 CHST7 CHST8 CHST9 CHSY1 CHSY3 CHTF18 CHTF8 CHTOP CHUK
CHURC1 CHURC1-FNTB CIAO1 CIAO2A CIAO2B CIAO3 CIAPIN1 CIART CIB1 CIB2 CIB4 CIBAR1 CIBAR2 CIC CIDEB CIDEC CIITA CILK1 CILP CILP2 CIMAP1B CIMAP2 CIMAP3 CIMIP1 CIMIP2B
CIMIP2C CIMIP4 CIMIP5 CIMIP6 CIMIP7 CINP CIP2A CIPC CIRBP CIROZ CIRSR CISD1 CISD2 CISD3 CISH CIT CITED1 CITED2 CITED4 CIZ1 CKAP2 CKAP2L CKAP4 CKAP5 CKB
CKLF CKLF-CMTM1 CKM CKMT2 CKS1B CKS2 CLASP1 CLASP2 CLASRP CLBA1 CLCA2 CLCA4 CLCC1 CLCF1 CLCN1 CLCN2 CLCN3 CLCN4 CLCN5 CLCN6 CLCN7 CLCNKA CLCNKB CLDN1 CLDN10
CLDN11 CLDN12 CLDN14 CLDN15 CLDN16 CLDN18 CLDN19 CLDN23 CLDN24 CLDN3 CLDN34 CLDN4 CLDN5 CLDN6 CLDN7 CLDND1 CLDND2 CLEC11A CLEC16A CLEC18C CLEC19A CLEC1A CLEC20A CLEC2D CLEC2L
CLEC3A CLEC3B CLEC4C CLEC4D CLEC4M CLGN CLHC1 CLIC1 CLIC2 CLIC3 CLIC4 CLIC5 CLINT1 CLIP1 CLIP2 CLIP3 CLIP4 CLK1 CLK2 CLK3 CLK4 CLMB CLMN CLMP CLN3
CLN5 CLN6 CLN8 CLNS1A CLOCK CLP1 CLPB CLPP CLPS CLPSL1 CLPSL2 CLPTM1 CLPTM1L CLPX CLRN1 CLSPN CLSTN1 CLSTN2 CLSTN3 CLTA CLTB CLTC CLTCL1 CLU CLUH
CLUL1 CLVS1 CLVS2 CLXN CLYBL CMAS CMBL CMC1 CMC2 CMC4 CMIP CMKLR1 CMKLR2 CMPK1 CMPK2 CMSS1 CMTM1 CMTM2 CMTM3 CMTM4 CMTM5 CMTM6 CMTM7 CMTM8 CMTR1
CMTR2 CNBD2 CNBP CNDP1 CNDP2 CNEP1R1 CNGA1 CNGA4 CNGB1 CNIH1 CNIH2 CNIH3 CNIH4 CNKSR1 CNKSR2 CNKSR3 CNMD CNN1 CNN2 CNN3 CNNM1 CNNM2 CNNM3 CNNM4 CNOT1
CNOT10 CNOT11 CNOT12 CNOT2 CNOT3 CNOT4 CNOT6 CNOT6L CNOT7 CNOT8 CNOT9 CNP CNPPD1 CNPY1 CNPY2 CNPY3 CNPY4 CNR1 CNRIP1 CNST CNTD1 CNTFR CNTLN CNTN1 CNTN2
CNTN3 CNTN4 CNTN5 CNTNAP1 CNTNAP2 CNTNAP3B CNTNAP3C CNTNAP4 CNTNAP5 CNTRL CNTROB COA1 COA3 COA4 COA5 COA6 COA7 COA8 COASY COBL COBLL1 COCH COG1 COG2 COG3
COG4 COG5 COG6 COG7 COG8 COIL COL11A1 COL11A2 COL12A1 COL13A1 COL14A1 COL16A1 COL17A1 COL18A1 COL19A1 COL1A1 COL1A2 COL20A1 COL21A1 COL22A1 COL23A1 COL24A1 COL25A1 COL27A1 COL28A1
COL2A1 COL3A1 COL4A1 COL4A2 COL4A5 COL4A6 COL5A1 COL5A2 COL6A1 COL6A2 COL6A3 COL7A1 COL8A1 COL8A2 COL9A2 COL9A3 COLEC11 COLEC12 COLGALT1 COLGALT2 COLQ COMMD1 COMMD10 COMMD2 COMMD3
COMMD3-BMI1 COMMD4 COMMD5 COMMD6 COMMD7 COMMD8 COMMD9 COMT COMTD1 COP1 COPA COPB1 COPB2 COPE COPG1 COPG2 COPRS COPS2 COPS3 COPS4 COPS5 COPS6 COPS7A COPS7B COPS8
COPS9 COPZ1 COPZ2 COQ10A COQ10B COQ2 COQ3 COQ4 COQ5 COQ6 COQ7 COQ8A COQ8B COQ9 CORIN CORO1A CORO1B CORO1C CORO2A CORO2B CORO6 CORO7 CORO7-PAM16 CORT COTL1
COX10 COX11 COX14 COX15 COX16 COX17 COX18 COX19 COX20 COX4I1 COX4I2 COX5A COX5B COX6A1 COX6B1 COX6B2 COX6C COX7A2 COX7A2L COX7B COX7B2 COX7C COX8A COXFA4 COXFA4L2
COXFA4L3 CP CPA1 CPA4 CPA5 CPA6 CPAMD8 CPAP CPB1 CPD CPE CPEB1 CPEB2 CPEB3 CPEB4 CPED1 CPLANE1 CPLANE2 CPLX1 CPLX2 CPLX3 CPLX4 CPM CPN1 CPNE1
CPNE2 CPNE3 CPNE4 CPNE5 CPNE7 CPNE8 CPNE9 CPOX CPPED1 CPS1 CPSF1 CPSF2 CPSF3 CPSF4 CPSF4L CPSF6 CPSF7 CPT1A CPT1B CPT1C CPT2 CPTP CPVL CPXM1 CPXM2
CR1 CR1L CRABP1 CRABP2 CRACD CRACDL CRACR2A CRACR2B CRADD CRAMP1 CRAT CRB1 CRB2 CRBN CRCP CREB1 CREB3 CREB3L1 CREB3L2 CREB3L3 CREB3L4 CREB5 CREBBP CREBL2 CREBRF
CREBZF CREG1 CREG2 CRELD1 CRELD2 CREM CRHR1 CRHR2 CRIM1 CRIP1 CRIP2 CRIP3 CRIPAK CRIPT CRISP2 CRISPLD1 CRISPLD2 CRK CRKL CRLF1 CRLF3 CRLS1 CRMP1 CRNKL1 CRNN
CROCC CROCC2 CROT CRPPA CRTAC1 CRTAP CRTC1 CRTC2 CRTC3 CRY1 CRY2 CRYAB CRYBA1 CRYBA2 CRYBA4 CRYBB1 CRYBB3 CRYBG1 CRYBG2 CRYBG3 CRYGC CRYGD CRYGN CRYGS CRYL1
CRYM CRYZ CRYZL1 CS CSAD CSAG1 CSDC2 CSDE1 CSE1L CSF1 CSF1R CSF2 CSF2RB CSF3 CSF3R CSGALNACT1 CSGALNACT2 CSH1 CSH2 CSHL1 CSK CSKMT CSMD1 CSMD2 CSMD3
CSNK1A1 CSNK1D CSNK1E CSNK1G1 CSNK1G2 CSNK1G3 CSNK2A1 CSNK2A2 CSNK2B CSPG4 CSPG5 CSPP1 CSRNP1 CSRNP2 CSRNP3 CSRP1 CSRP2 CSRP3 CST1 CST2 CST3 CST5 CST9 CSTB CSTF1
CSTF2 CSTF2T CSTF3 CSTL1 CSTPP1 CT45A1 CT45A10 CT62 CTAG2 CTAGE1 CTBP1 CTBP2 CTBS CTC1 CTCF CTCFL CTDNEP1 CTDP1 CTDSP1 CTDSP2 CTDSPL CTDSPL2 CTF1 CTH CTHRC1
CTIF CTNNA1 CTNNA2 CTNNA3 CTNNAL1 CTNNB1 CTNNBIP1 CTNNBL1 CTNND1 CTNND2 CTNS CTPS1 CTPS2 CTR9 CTRB1 CTRC CTSA CTSB CTSC CTSD CTSF CTSH CTSL CTSO CTSS
CTSV CTSW CTTN CTTNBP2 CTTNBP2NL CTU1 CTU2 CTXN1 CTXN2 CTXND1 CUBN CUEDC1 CUEDC2 CUL1 CUL2 CUL3 CUL4A CUL4B CUL5 CUL7 CUL9 CUTA CUTC CUX1 CUX2
CWC15 CWC22 CWC25 CWC27 CWF19L1 CWF19L2 CX3CL1 CXADR CXCL12 CXCL16 CXCL2 CXCL3 CXCL5 CXCL8 CXCR1 CXCR2 CXCR3 CXCR4 CXCR5 CXCR6 CXorf38 CXorf58 CXorf65 CXXC1 CXXC4
CXXC5 CYB561 CYB561A3 CYB561D1 CYB561D2 CYB5A CYB5B CYB5D1 CYB5D2 CYB5R1 CYB5R3 CYB5R4 CYB5R5 CYBA CYBC1 CYBRD1 CYC1 CYCS CYFIP1 CYFIP2 CYGB CYLD CYP11A1 CYP11B1 CYP17A1
CYP19A1 CYP1A1 CYP1B1 CYP20A1 CYP21A2 CYP24A1 CYP26A1 CYP26B1 CYP27B1 CYP27C1 CYP2A7 CYP2D6 CYP2D7 CYP2E1 CYP2F1 CYP2J2 CYP2R1 CYP2U1 CYP2W1 CYP39A1 CYP46A1 CYP4A11 CYP4A22 CYP4B1 CYP4F11
CYP4F2 CYP4F3 CYP4F8 CYP4V2 CYP51A1 CYP7B1 CYREN CYRIA CYRIB CYS1 CYSLTR2 CYSRT1 CYSTM1 CYTH1 CYTH2 CYTH3 CYTH4 CYTIP CYTL1 CZIB D2HGDH DAAM1 DAAM2 DAB1 DAB2
DAB2IP DACH1 DACT1 DACT2 DACT3 DAD1 DAG1 DAGLA DAGLB DALRD3 DAND5 DAO DAP DAP3 DAPK1 DAPK2 DAPK3 DAPL1 DARS1 DARS2 DAW1 DAXX DAZAP1 DAZAP2 DAZL
DBF4 DBF4B DBH DBI DBN1 DBNDD1 DBNDD2 DBNL DBP DBR1 DBT DBX1 DBX2 DCAF1 DCAF10 DCAF11 DCAF12 DCAF12L2 DCAF13 DCAF15 DCAF16 DCAF17 DCAF4 DCAF4L2 DCAF5
DCAF6 DCAF7 DCAF8 DCAKD DCANP1 DCBLD1 DCBLD2 DCD DCDC2 DCDC2B DCHS2 DCK DCLK1 DCLK2 DCLK3 DCLRE1A DCLRE1B DCLRE1C DCP1A DCP1B DCP2 DCPH1 DCPS DCSTAMP DCTD
DCTN1 DCTN2 DCTN3 DCTN4 DCTN5 DCTN6 DCTPP1 DCUN1D1 DCUN1D2 DCUN1D3 DCUN1D4 DCUN1D5 DCX DCXR DDA1 DDAH1 DDAH2 DDB1 DDB2 DDC DDHD1 DDHD2 DDI2 DDIAS DDIT3
DDIT4 DDIT4L DDN DDO DDOST DDR1 DDR2 DDX1 DDX10 DDX11 DDX17 DDX18 DDX19A DDX19B DDX20 DDX21 DDX23 DDX24 DDX25 DDX27 DDX28 DDX31 DDX39A DDX39B DDX3X
DDX3Y DDX4 DDX41 DDX42 DDX46 DDX47 DDX49 DDX5 DDX50 DDX51 DDX52 DDX54 DDX55 DDX56 DDX59 DDX6 DDX60 DDX60L DEAF1 DECR1 DECR2 DEDD DEDD2 DEF6 DEF8
DEFA4 DEFA5 DEFA6 DEFB1 DEFB114 DEFB115 DEFB116 DEFB124 DEFB133 DEFB135 DEGS1 DEGS2 DEK DELE1 DELEC1 DEMA1 DENND10 DENND11 DENND1A DENND1B DENND1C DENND2A DENND2B DENND2C DENND3
DENND4A DENND4B DENND4C DENND5A DENND5B DENND6A DENND6B DENR DEPDC1 DEPDC1B DEPDC4 DEPDC5 DEPDC7 DEPP1 DEPTOR DERA DERL1 DERL2 DERPC DES DESI1 DESI2 DET1 DEUP1 DEXI
DFFA DFFB DGAT1 DGAT2 DGCR2 DGCR6L DGCR8 DGKA DGKB DGKD DGKE DGKG DGKH DGKI DGKK DGKQ DGKZ DGLUCY DGUOK DHCR24 DHCR7 DHDDS DHDH DHFR DHFR2
DHH DHODH DHPS DHRS1 DHRS11 DHRS12 DHRS13 DHRS2 DHRS3 DHRS4 DHRS4L2 DHRS7 DHRS7B DHRS9 DHRSX DHTKD1 DHX15 DHX16 DHX29 DHX30 DHX32 DHX33 DHX34 DHX35 DHX36
DHX37 DHX38 DHX40 DHX57 DHX58 DHX8 DHX9 DIABLO DIAPH1 DIAPH2 DIAPH3 DICER1 DIDO1 DIMT1 DIO1 DIO2 DIO3 DIP2A DIP2B DIP2C DIPK1A DIPK1B DIPK2A DIRAS1 DIRAS2
DIRAS3 DIS3 DIS3L DIS3L2 DISC1 DISP1 DISP2 DISP3 DIXDC1 DKC1 DKK1 DKK2 DKK3 DKKL1 DLAT DLC1 DLD DLEC1 DLEU1 DLEU7 DLG1 DLG2 DLG3 DLG4 DLG5
DLGAP1 DLGAP2 DLGAP3 DLGAP4 DLGAP5 DLK1 DLK2 DLL1 DLL3 DLL4 DLST DLX1 DLX2 DLX3 DLX4 DLX5 DLX6 DMAC1 DMAC2 DMAC2L DMAP1 DMC1 DMD DMGDH DMKN
DMPK DMRT1 DMRT2 DMRTA1 DMRTA2 DMRTB1 DMTF1 DMTN DMWD DMXL1 DMXL2 DNA2 DNAAF1 DNAAF10 DNAAF11 DNAAF19 DNAAF2 DNAAF3 DNAAF4 DNAAF5 DNAAF6 DNAAF8 DNAAF9 DNAH1 DNAH10
DNAH11 DNAH12 DNAH14 DNAH17 DNAH2 DNAH3 DNAH5 DNAH6 DNAH7 DNAH8 DNAH9 DNAI1 DNAI2 DNAI3 DNAI4 DNAI7 DNAJA1 DNAJA2 DNAJA3 DNAJA4 DNAJB1 DNAJB11 DNAJB12 DNAJB13 DNAJB14
DNAJB2 DNAJB4 DNAJB5 DNAJB6 DNAJB8 DNAJB9 DNAJC1 DNAJC10 DNAJC11 DNAJC12 DNAJC13 DNAJC14 DNAJC16 DNAJC17 DNAJC18 DNAJC19 DNAJC2 DNAJC21 DNAJC22 DNAJC24 DNAJC25 DNAJC25-GNG10 DNAJC27 DNAJC28 DNAJC3
DNAJC30 DNAJC4 DNAJC5 DNAJC5G DNAJC6 DNAJC7 DNAJC8 DNAJC9 DNAL1 DNAL4 DNALI1 DNASE1 DNASE1L1 DNASE1L2 DNASE2 DNER DNHD1 DNLZ DNM1 DNM1L DNM2 DNM3 DNMBP DNMT1 DNMT3A
DNMT3B DNPEP DNPH1 DNTT DNTTIP1 DNTTIP2 DOC2A DOC2B DOCK1 DOCK10 DOCK11 DOCK2 DOCK3 DOCK4 DOCK5 DOCK6 DOCK7 DOCK9 DOHH DOK1 DOK3 DOK4 DOK5 DOK6 DOK7
DOLK DOLPP1 DONSON DOP1A DOP1B DORIP1 DOT1L DPAGT1 DPCD DPEP1 DPEP2NB DPEP3 DPF1 DPF2 DPF3 DPH1 DPH2 DPH3 DPH5 DPH6 DPH7 DPM1 DPM2 DPM3 DPP10
DPP3 DPP4 DPP6 DPP7 DPP8 DPP9 DPT DPY19L1 DPY19L2 DPY19L3 DPY19L4 DPY30 DPYD DPYS DPYSL2 DPYSL3 DPYSL4 DPYSL5 DR1 DRAM1 DRAM2 DRAP1 DRAXIN DRC1 DRC10
DRC11 DRC11L DRC12 DRC2 DRC3 DRC4 DRC5 DRC7 DRC8 DRC9 DRD1 DRD2 DRD4 DRG1 DRG2 DRGX DROSHA DSC2 DSC3 DSCAML1 DSCC1 DSE DSG2 DSN1 DSP
DST DSTN DSTYK DTD1 DTD2 DTHD1 DTL DTNA DTNB DTNBP1 DTWD1 DTWD2 DTX1 DTX2 DTX3 DTX3L DTX4 DTYMK DUOX1 DUOX2 DUOXA1 DUS1L DUS2 DUS3L DUS4L
DUSP1 DUSP10 DUSP11 DUSP12 DUSP13B DUSP14 DUSP15 DUSP16 DUSP18 DUSP19 DUSP2 DUSP22 DUSP23 DUSP26 DUSP28 DUSP29 DUSP3 DUSP4 DUSP5 DUSP6 DUSP7 DUSP8 DUSP9 DUT DVL1
DVL2 DVL3 DXO DYDC1 DYDC2 DYM DYNC1H1 DYNC1I1 DYNC1I2 DYNC1LI1 DYNC1LI2 DYNC2H1 DYNC2I1 DYNC2I2 DYNC2LI1 DYNLL1 DYNLL2 DYNLRB1 DYNLRB2 DYNLT1 DYNLT2 DYNLT2B DYNLT3 DYNLT4 DYNLT5
DYRK1A DYRK1B DYRK2 DYRK3 DYRK4 DYSF DZANK1 DZIP1 DZIP1L DZIP3 E2F1 E2F2 E2F3 E2F4 E2F5 E2F6 E2F7 E2F8 E4F1 EAF1 EAF2 EAPP EARS2 EBAG9 EBF1
EBF2 EBF3 EBF4 EBI3 EBNA1BP2 EBP EBPL ECD ECE1 ECE2 ECEL1 ECH1 ECHDC1 ECHDC2 ECHDC3 ECHS1 ECI1 ECI2 ECM2 ECPAS ECSIT ECT2 ECT2L EDA EDA2R
EDAR EDC3 EDC4 EDDM13 EDEM1 EDEM2 EDEM3 EDF1 EDIL3 EDN1 EDN2 EDNRA EDNRB EDRF1 EEA1 EED EEF1A1 EEF1A2 EEF1AKMT1 EEF1AKMT2 EEF1AKMT3 EEF1AKMT4 EEF1AKMT4-ECE2 EEF1B2 EEF1D
